Set: MAGEA9
Species: Homo sapiens
Database: Harmonizome dataset MSigDB Cancer Gene Co-expression Modules
Description: melanoma antigen family A9. This gene is a member of the MAGEA gene family. The members of this family encode proteins with 50 to 80% sequence identity to each other. The promoters and first exons of the MAGEA genes show considerable variability, suggesting that the existence of this gene family enables the same function to be expressed under different transcriptional controls. The MAGEA genes are clustered at chromosomal location Xq28. They have been implicated in some hereditary disorders, such as dyskeratosis congenita. [provided by RefSeq, Jul 2008] (NCBI Entrez Gene Database, 4108)
Link: http://www.broadinstitute.org/gsea/msigdb/cards/MORF_MAGEA9
Set type: co-expressed gene
Association: gene-gene associations by co-expression of genes across collections of microarray samples
Measurement: gene expression by microarray or RNA-seq

Genes (427):
ABCB1, ABCB10, ABCB9, ABCC8, ABO, ACKR1, ADAM20, ADAMTSL3, ADCY3, ADCYAP1, ADRA1A, AFF2, AKAP3, AMMECR1, ANXA10, AOC4P, APOBEC1, AQP7, ARFGEF2, ARHGEF12, ARL3, ASB4, ATF2, ATF6B, ATP10B,
ATP2B2, ATP4B, ATP6V0A2, ATP8A2, ATP8B1, ATXN3, B3GNT3, B4GALT6, BARX2, BCL2L11, BMP10, BNIP1, BRCA1, BRD4, BRINP3, C1orf216, C6, CA3, CACNA2D1, CACNB1, CADM4, CALN1, CAMK4, CAMTA1, CASP10,
CBLN1, CCL16, CCN6, CCR3, CD3E, CD6, CD8A, CDC42BPA, CDC73, CDH4, CDH8, CDKL5, CDR1, CELA2B, CEP162, CFH, CHRNB4, CHST1, CLCN3, CLOCK, CMKLR2, CNKSR1, CNTN6, COL14A1, COL19A1,
COL4A4, COL8A1, COLGALT2, COLQ, COQ7, COX6A2, CPB2, CPEB3, CPZ, CRHR1, CRYM, CSRP3, CTRL, CTSB, CXCL5, CYP11A1, CYP2C19, CYP2D6, CYP2E1, CYP4F2, DAPK2, DAZL, DBT, DDI2, DDX52,
DEPDC5, DGCR5, DKFZP434C153, DMD, DMPK, DNAJC16, DNAJC22, DPT, DRC3, DRD1, ECM2, EDIL3, EDN3, ELAVL2, ELL2, ELOVL6, ENOX2, EPHB2, ERC1, ERCC4, ESR1, ETV3, EXOC4, F2RL1, F2RL3,
FAM13A, FAM153B, FAS, FBXL4, FGA, FGF18, FGF2, FIG4, FLJ16124, FLRT2, FLT1, FNTB, FOSL1, FRY, FRYL, FSHR, FUT1, FUT6, FZD5, GABRA1, GABRB2, GCA, GCM1, GHRHR, GJB5,
GLE1, GLRA3, GMPR, GNG4, GNPAT, GPATCH8, GPR15, GPR171, GPR18, GPR19, GRIK1, GRIK5, GRIP2, GUCY2C, GUCY2F, GYS2, H3C6, HAAO, HABP4, HCRTR2, HEPH, HMHB1, HNF1A, HOXB7, HOXC11,
HOXD4, HSD3B2, HTR1B, HTR1E, HTR2C, HTR3A, IFNA1, IFNA10, IFNA14, IFNA2, IFNW1, IGH, IGKV7-3, IL11RA, IL13, IL13RA1, IL16, IL4, IL7, IPO9, ISL1, ITGBL1, ITIH3, ITIH4, IVL,
JADE3, JRKL, KCNA5, KDR, KIAA0485, KLRC4, KNG1, KPNA1, KRR1, KRT1, KRT2, KRT33A, KRT33B, KRT34, KRT86, LDB3, LDLRAD4, LECT2, LGI1, LILRA1, LILRA4, LORICRIN, LPAR4, LPGAT1, LRP4,
LRP6, LTBP4, MAGEA8, MAGEA9, MAGI1, MAP2, MAP2K7, MAP3K1, MASP2, MC5R, MDM2, MFN1, MGA, MINDY2, MLLT10, MON2, MPP3, MPZL1, MPZL2, MSH3, MSL3, MUC8, MYH2, MYOZ3, MYT1,
NCKIPSD, NEB, NEDD4L, NF1, NFAT5, NFX1, NHEJ1, NMT2, NOS2, NOVA1, NPAS2, NPFF, NR1I2, NR2F1, NR3C2, NRP2, NRTN, NTNG2, NXPE3, OCM, OR10H3, OR2B6, OTC, P2RY10, PART1,
PAX6, PAX7, PAX9, PAXIP1, PCDHB17P, PCM1, PDCD1, PDE10A, PDE4D, PDE4DIP, PDE6A, PDPN, PGM3, PHF10, PHLDB1, PHOX2B, PIK3C2A, PIK3CB, PLA2R1, PLEKHB1, PLPPR4, PLXNA3, POFUT2, POLR1HASP, POLR2K,
POLR3F, POU6F1, POU6F2, PPM1E, PPP1R12B, PPP1R1A, PPP2R5B, PRIM2, PRKCA, PRPS1L1, PSD, PSG1, PTEN, PTPN20, PTPRB, PTPRR, PTPRS, PVR, R3HCC1L, RAD51D, RB1CC1, RBBP7, RBMS3, RBMXL1, REPS2,
RGS7, RNF24, ROR2, RORB, RPS6KA5, RREB1, RUNX1, RUNX2, RXRG, RYR3, S100A5, SCAMP1, SCAPER, SCN7A, SEMA6A, SERPINA4, SFRP4, SGCD, SGPL1, SIM2, SIX6, SLC13A2, SLC14A2, SLC15A1, SLC16A5,
SLC17A1, SLC17A3, SLC17A7, SLC18A1, SLC22A6, SLC26A4, SLC2A1, SLC33A1, SLC46A3, SLC4A3, SLC4A8, SLC6A2, SLC6A4, SMYD3, SOAT2, SOCS6, SPA17, SPAG11B, SPATA2, SPRR2C, SRPK3, ST8SIA1, STAC, STAG1, STARD5,
STK17A, STXBP5L, SULT4A1, SUPT3H, SYNJ2, SYT5, TACC2, TAF12, TANC2, TBX19, TBX5, TBXT, TENM4, TFDP2, THPO, THRA, TIE1, TLL1, TMEM26, TNFRSF25, TNIK, TNK1, TPD52, TRIM24, TRIO,
TSHB, TSPAN2, TSSK2, TTTY1, UBE4B, ULK2, USP20, USP46, VIP, VKORC1, VPS35L, WBP4, ZBTB14, ZBTB40, ZNF132, ZNF133, ZNF134, ZNF141, ZNF157, ZNF200, ZNF202, ZNF266, ZNF33B, ZNF500, ZNF710,
ZP2, ZSCAN26
